Ednra
Homo sapiens, miEAA, NPInter mature

microRNAs (19):
- hsa-miR-15b-5p
- hsa-miR-195-3p
- hsa-miR-378c
- hsa-miR-532-3p
- hsa-miR-193b-3p
- hsa-miR-125b-5p
- hsa-miR-503-3p
- hsa-miR-125a-3p
- hsa-miR-296-3p
- hsa-miR-424-5p
- hsa-miR-96-5p
- hsa-miR-497-3p
- hsa-miR-16-1-3p
- hsa-miR-200b-5p
- hsa-miR-874-3p
- hsa-miR-4319
- hsa-miR-429
- hsa-miR-200c-3p
- hsa-miR-103a-2-5p
